Organism: Mus musculus
Source: Rat Genome Database disease ontology annotations
Evidence codes: EXP inferred from experiment; IAGP association of genotype and phenotype; IEP expression pattern; IMP mutant phenotype; ISO sequence orthology

Genes annotated directly (59):
- Kif1a (kinesin family member 1A): ISO from ClinVar PMID:25741868
- Sod1 (superoxide dismutase 1, soluble): IAGP from MouseDO; ISO from OMIM; ISO from ClinVar PMID:10321246; 8 more
- Serpina3m (serine (or cysteine) peptidase inhibitor, clade A, member 3M): EXP from CTD PMID:11796754
- Dctn1 (dynactin 1): ISO from CTD; ISO from OMIM; ISO from ClinVar PMID:12062019; 1 more
- Fos (Fos proto-oncogene, AP-1 transcription factor subunit): ISO from CTD PMID:11796754
- Ldlr (low density lipoprotein receptor): ISO from CTD PMID:11796754
- Unc13a (unc-13 homolog A): ISO from ClinVar PMID:25741868
- Lat (linker for activation of T cells): ISO from CTD PMID:11796754
- Ctsd (cathepsin D): ISO from CTD PMID:11796754
- Tnf (tumor necrosis factor): ISO from CTD PMID:11796754
- Gabra1 (gamma-aminobutyric acid type A receptor subunit alpha 1): ISO from CTD PMID:11796754
- Jund (jun D proto-oncogene, AP-1 transcription factor subunit): ISO from CTD PMID:11796754
- Selplg (selectin, platelet (p-selectin) ligand): ISO from CTD PMID:11796754
- Cntf (ciliary neurotrophic factor): ISO from CTD PMID:11951178
- Snai1 (snail family zinc finger 1): ISO from CTD PMID:11796754
- Calb2 (calbindin 2): ISO from CTD PMID:11796754
- Shc1 (src homology 2 domain-containing transforming protein C1): ISO from CTD PMID:11796754
- Jak3 (Janus kinase 3): ISO from CTD PMID:11796754
- Kif5a (kinesin family member 5A): IEP PMID:23006449
- Nefh (neurofilament, heavy polypeptide): ISO from CTD; ISO from OMIM; ISO from ClinVar PMID:17576681; 1 more
- Tle3 (transducin-like enhancer of split 3): ISO from CTD PMID:11796754
- Dbx1 (developing brain homeobox 1): ISO from CTD PMID:11796754
- Prph (peripherin): ISO from CTD; ISO from ClinVar PMID:15446584 | susceptibility, ISO from OMIM
- Fmo1 (flavin containing monooxygenase 1): ISO from CTD PMID:17127561
- Cd68 (CD68 antigen): ISO from CTD PMID:11796754
- Fgf6 (fibroblast growth factor 6): ISO from CTD PMID:11796754
- Penk (preproenkephalin): ISO from CTD PMID:11796754
- Otog (otogelin): ISO from CTD PMID:11796754
- Cst3 (cystatin C): ISO from CTD PMID:11796754
- Kif3c (kinesin family member 3C): ISO from CTD PMID:11796754
- Gria3 (glutamate receptor, ionotropic, AMPA3 (alpha 3)): ISO from CTD PMID:15264227
- Folh1 (folate hydrolase 1): treatment, IMP PMID:12876198
- Gfap (glial fibrillary acidic protein): ISO from CTD PMID:11796754
- Xiap (X-linked inhibitor of apoptosis): ISO from CTD PMID:11796754
- Six2 (sine oculis-related homeobox 2): ISO from CTD PMID:11796754
- Cd7 (CD7 antigen): ISO from CTD PMID:11796754
- Clu (clusterin): ISO from CTD PMID:11796754
- Tmsb4x (thymosin, beta 4, X chromosome): ISO from CTD PMID:11796754
- Crebbp (CREB binding protein): ISO from CTD PMID:11796754
- Bcl2l1 (BCL2-like 1): ISO from CTD PMID:11796754
- Nek1 (NIMA (never in mitosis gene a)-related expressed kinase 1): ISO from ClinVar PMID:25741868
- Gdi1 (GDP dissociation inhibitor 1): ISO from CTD PMID:11796754
- Casp1 (caspase 1): ISO from CTD PMID:11796754
- Bsg (basigin): ISO from CTD PMID:11796754
- Tardbp (TAR DNA binding protein): ISO from ClinVar PMID:19411082; ISO from CTD PMID:24477737
- Pdgfa (platelet derived growth factor, alpha): ISO from CTD PMID:11796754
- Mt1 (metallothionein 1): EXP from CTD PMID:24163136
- Gsx2 (GS homeobox 2): ISO from CTD PMID:11796754
- Serpina3n (serine (or cysteine) peptidase inhibitor, clade A, member 3N): EXP from CTD PMID:11796754
- Vim (vimentin): ISO from CTD PMID:11796754
- Gbx2 (gastrulation brain homeobox 2): ISO from CTD PMID:11796754
- Pon1 (paraoxonase 1): ISO from CTD PMID:17204329
- Tiam1 (T cell lymphoma invasion and metastasis 1): ISO from CTD PMID:11796754
- Hsf1 (heat shock factor 1): ISO from CTD PMID:24256636
- Rxra (retinoid X receptor alpha): ISO from CTD PMID:11796754
- Vapb (vesicle-associated membrane protein, associated protein B and C): ISO from ClinVar
- Ina (internexin neuronal intermediate filament protein, alpha): ISO from CTD PMID:11796754
- Kif5c (kinesin family member 5C): IEP PMID:23006449
- Wnt7a (WNT family member 7A): ISO from CTD PMID:11796754

Genes annotated directly: IAGP from MouseDO (4):
- Sod2 (superoxide dismutase 2, mitochondrial)
- Vps54 (VPS54 GARP complex subunit)
- Vegfa (vascular endothelial growth factor A)
- Sncg (synuclein, gamma)

Disease: amyotrophic lateral sclerosis type 1
An amyotrophic lateral sclerosis that has material basis in mutation in the SOD1 gene on chromosome 21. The most common type of familial ALS.
Identifier: DOID:0060193
Synonyms: ALS1; amyotrophic lateral sclerosis 1; FALS
Parent terms: is a autosomal dominant disease; is a autosomal recessive disease; is a amyotrophic lateral sclerosis
